Sleeping disease virus: curated Gene Ontology annotations
Source: UniProt-GOA
Evidence codes: ISS sequence or structural similarity

ATP hydrolysis activity (molecular function, GO:0016887)
- Q8QL53 (Polyprotein P1234): enables, ISS

mRNA 5'-triphosphate monophosphatase activity (molecular function, GO:0140818)
- Q8QL53: enables, ISS

poly(A) RNA polymerase activity (molecular function, GO:1990817)
- Q8QL53: enables, ISS

ribonucleoside triphosphate phosphatase activity (molecular function, GO:0017111)
- Q8QL53: enables, ISS

host cell Golgi apparatus (cellular component, GO:0044177)
- Q8QL52 (Structural polyprotein): located in, ISS

host cell cytoplasm (cellular component, GO:0030430)
- Q8QL53: located in, ISS
- Q8QL52: located in, ISS

host cell cytoplasmic vesicle membrane (cellular component, GO:0044162)
- Q8QL53: located in, ISS

host cell endoplasmic reticulum (cellular component, GO:0044165)
- Q8QL52: located in, ISS

host cell nucleus (cellular component, GO:0042025)
- Q8QL53: located in, ISS
- Q8QL52: located in, ISS

host cell plasma membrane (cellular component, GO:0020002)
- Q8QL53: located in, ISS
- Q8QL52: located in, ISS

virion membrane (cellular component, GO:0055036)
- Q8QL52: located in, ISS

symbiont-mediated suppression of host toll-like receptor signaling pathway (biological process, GO:0039722)
- Q8QL52: involved in, ISS
